# Femoral Fractures

Organism: Mus musculus
Source: Rat Genome Database disease ontology annotations
Evidence codes: IEP expression pattern; ISO sequence orthology

Fractures of the femur.

Genes annotated directly (29):
- Acvr2a (activin receptor IIA): ISO PMID:9076583
- Bmp4 (bone morphogenetic protein 4): ISO PMID:10701160 | treatment, ISO PMID:12810166; ISO PMID:15352071
- Bmp7 (bone morphogenetic protein 7): ISO from CTD PMID:16234978; ISO PMID:9626398
- Bmpr2 (bone morphogenetic protein receptor type 2): ISO PMID:9626398
- Clcn7 (chloride channel, voltage-sensitive 7): ISO from ClinVar PMID:25741868
- Col1a1 (collagen, type I, alpha 1): ISO from ClinVar PMID:25741868 | treatment, ISO PMID:12412812
- Col1a2 (collagen, type I, alpha 2): ISO from ClinVar PMID:25741868
- Csf2 (colony stimulating factor 2 (granulocyte-macrophage)): ISO PMID:21442011
- Cxcl1 (C-X-C motif chemokine ligand 1): ISO PMID:21442011
- Cxcl12 (C-X-C motif chemokine ligand 12): treatment, ISO PMID:25181476
- Cxcr4 (C-X-C motif chemokine receptor 4): ISO PMID:25181476
- Dkk1 (dickkopf WNT signaling pathway inhibitor 1): ISO PMID:21773994
- Fgf2 (fibroblast growth factor 2): ISO PMID:11704499
- Fgfr1 (fibroblast growth factor receptor 1): ISO PMID:11704499
- Gdf5 (growth differentiation factor 5): treatment, ISO PMID:25543012
- Il10 (interleukin 10): ISO PMID:21442011
- Il1a (interleukin 1 alpha): ISO PMID:21442011
- Il2 (interleukin 2): ISO PMID:21442011
- Il6 (interleukin 6): ISO PMID:21442011
- Lef1 (lymphoid enhancer binding factor 1): ISO PMID:16459154
- Lep (leptin): ISO PMID:21276361
- Mir222 (microRNA 222): ameliorates, ISO PMID:27545451 | disease progression, ISO PMID:31691506
- Msx1 (msh homeobox 1): ISO PMID:16451220
- Msx2 (msh homeobox 2): ISO PMID:16451220
- Nf1 (neurofibromin 1): IEP PMID:8820972
- Postn (periostin, osteoblast specific factor): ISO PMID:19006175
- S100b (S100 protein, beta polypeptide, neural): ISO PMID:14504167
- Tcirg1 (T cell, immune regulator 1, ATPase, H+ transporting, lysosomal V0 protein A3): ISO from ClinVar PMID:25741868
- Timp3 (tissue inhibitor of metalloproteinase 3): disease progression, ISO PMID:31691506

Further genes annotated to more specific terms (1):
Itgb3

Identifier: DOID:9008763
Synonyms: Femoral Fracture; femur fracture
Parent terms: is a Bone Fractures; is a Leg Injuries
Child terms with annotated genes: Hip Fractures (1)
